positive regulation of mesenchymal to epithelial transition involved in metanephros morphogenesis
Homo sapiens, miEAA, miRPathDB GO Biological process mature

microRNAs (2):
- hsa-miR-199a-5p
- hsa-miR-199b-5p
